# Parkinson's Disease, X-Linked Dominant

Organism: Homo sapiens
Source: Rat Genome Database disease ontology annotations
Evidence codes: IAGP association of genotype and phenotype

Genes annotated directly (1):
- RAB39B (RAB39B, member RAS oncogene family): IAGP from ClinVar PMID:26399558

Identifier: DOID:9006820
Synonyms: Parkinson Disease, X-Linked Dominant; X-linked dominant Parkinson's disease; X-linked dominant Parkinson disease
Parent terms: is a Parkinson's disease
